transforming growth factor beta binding
Macaca mulatta, Gene Ontology annotations

Binding to TGF-beta, transforming growth factor beta, a multifunctional peptide that controls proliferation, differentiation and other functions in many cell types.

Identifier: GO:0050431
Synonyms: TGF-beta binding; TGFbeta binding
Parent terms: is a growth factor binding; is a cytokine binding
Aspect: molecular function
Evidence codes: IBA biological aspect of ancestor; IEA electronic annotation; ISS sequence or structural similarity

Genes annotated directly (5):
- TGFB3 (transforming growth factor beta 3): enables, IEA; ISS
- TGFBR1 (transforming growth factor beta receptor 1): enables, IEA; ISS
- TGFBR2 (transforming growth factor beta receptor 2): enables, IEA; IBA
- TGFBR3 (transforming growth factor beta receptor 3): contributes to, IBA | enables, IEA
- TGFBR3L (transforming growth factor beta receptor 3 like): contributes to, IBA

Genes annotated directly: enables, IEA (10):
- ACVR1 (activin A receptor type 1)
- ACVRL1 (activin A receptor like type 1)
- ENG (endoglin)
- HYAL2 (hyaluronidase 2)
- LRRC32 (leucine rich repeat containing 32)
- LTBP1 (latent transforming growth factor beta binding protein 1)
- LTBP3 (latent transforming growth factor beta binding protein 3)
- TSKU (tsukushi, small leucine rich proteoglycan)
- TWSG1 (twisted gastrulation BMP signaling modulator 1)
- VASN (vasorin)

Genes annotated directly: enables, IBA; IEA (4):
WFIKKN1, LTBP4, WFIKKN2, NRROS
